Curated gene-disease associations, Comparative Toxicogenomics Database
Organism: Homo sapiens

RETINITIS PIGMENTOSA 75: AGBL5 (OMIM 617023)
RETINITIS PIGMENTOSA 76: POMGNT1 (OMIM 617123)
RETINITIS PIGMENTOSA 77: REEP6 (OMIM 617304)
RETINITIS PIGMENTOSA 78: ARHGEF18 (OMIM 617433)
RETINITIS PIGMENTOSA 79: HK1 (OMIM 617460)
RETINITIS PIGMENTOSA 82 WITH OR WITHOUT SITUS INVERSUS: ARL2BP (OMIM 615434)
RETINITIS PIGMENTOSA AND ERYTHROCYTIC MICROCYTOSIS: TRNT1 (OMIM 616959)
RETT SYNDROME, CONGENITAL VARIANT: FOXG1 (OMIM 613454)
REYNOLDS SYNDROME: LBR (OMIM 613471)
RHIZOMELIC CHONDRODYSPLASIA PUNCTATA, TYPE 5: PEX5 (OMIM 616716)
RUIJS-AALFS PROGEROID SYNDROME: SPRTN (OMIM 616200)
Radiation Injuries: MIR122 (PMID 32422326); SOD2 (PMID 16540396, 21945096)
Radioulnar Synostosis with Amegakaryocytic Thrombocytopenia: HOXA11 (PMID 24239177)
Raine syndrome: FAM20C (OMIM 259775)
Rapadilino syndrome: RECQL4 (OMIM 266280)
Rapp-Hodgkin syndrome: TP63 (PMID 15748593, 19239083, 19676059)
Raynaud Disease: GSTM1 (PMID 16977343); GSTT1 (PMID 16977343); IFNA2 (PMID 12620292)
Refractive Errors: ACTC1 (PMID 20835239); GJD2 (PMID 20835239); RASGRF1 (PMID 20835236)
Refsum Disease: PEX7 (PMID 12522768); PHYH (PMID 12522768)
Refsum Disease, Infantile: PEX1 (OMIM 601539); PEX2 (PMID 10528859); PEX26 (PMID 12851857)
Renal Hypodysplasia, Nonsyndromic, 1: DSTYK (OMIM 610805)
Renal Tubular Acidosis, Distal, With Hemolytic Anemia: SLC4A1 (OMIM 611590)
Renal Tubular Acidosis, Distal, with Progressive Nerve Deafness: ATP6V1B1 (OMIM 267300)
Renal Tubular Acidosis, Proximal, With Ocular Abnormalities And Mental Retardation: SLC4A4 (OMIM 604278)
Renal cysts and diabetes syndrome: HNF1B (OMIM 137920)
Renal hepatic pancreatic dysplasia Dandy Walker cyst: NPHP3 (OMIM 267010)
Renal hypouricemia: SLC22A12 (PMID 14655203, 14694169, 22132990); SLC2A9 (PMID 18989453, 22132990)
Renal tubular acidosis, distal, autosomal recessive: ATP6V0A4 (OMIM 602722)
Renpenning syndrome 1: PQBP1 (PMID 15024694, 15782410, 16740914)
Respiratory Distress Syndrome, Newborn: MEGF10 (PMID 22101682); TNNT2 (PMID 10789933)
Respiratory Sounds: GSTP1 (PMID 18950799); IL4 (PMID 18410779)
Respiratory System Abnormalities: PDGFRA (PMID 11023856); TGFB2 (PMID 9217007); TGFB3 (PMID 7493022)
Respiratory Tract Infections: FBLN5 (PMID 12189163); LEPR (PMID 17229951); RPGR (PMID 12920075)
Reticular dysgenesis: AK2 (OMIM 267500)
Reticulocytosis: PARK7 (PMID 20800516); SOD2 (PMID 20800516)
Reticuloendotheliosis, familial, with eosinophilia: DCLRE1C (OMIM 603554); RAG1 (OMIM 603554); RAG2 (OMIM 603554)
Retinal Cone Dystrophy 3A: PDE6H (OMIM 610024)
Retinal Cone Dystrophy 3B: KCNV2 (OMIM 610356)
Retinal Cone Dystrophy 4: CACNA2D4 (OMIM 610478)
Retinal Dysplasia: SLBP (PMID 30695021)
